Organism: Homo sapiens
Source: Enrichr library GeDiPNet 2023
Set type: genes associated with a disease
Resource: http://gedipnet.bicnirrh.res.in/

Genes (220):
KALRN, RYR2, EGFLAM, KLF12, KCNE4, TANC2, LINC01500, CENPC, GRID1, TBL1XR1, FHIT, PHF20, EDNRA, SWAP70, DCDC2C, LINC01839, PPAN, ERI1, TAP2, NOX4, SHKBP1, SERAC1, MMP26, NFRKB, TF,
PALLD, SUN5, CPT1B, AK5, TSBP1-AS1, MTUS2, LINC01182, MICAL2, BCR, NUP37, RIT2, TAP1, DLGAP2, PSMA5, SERPING1, HCRT, PLB1, NKAIN3, MDGA2, HSD3BP4, MRAS, HLA-F, C8orf34, PENK, HCRTR2,
PPAN-P2RY11, MAGI1, H2AC6, UNC5D, CA10, DYNC2LI1, CSMD3, ZYG11B, ATP2B2, RAD50, NOTCH4, MRPL24, FHOD3, NRXN1, HLA-DOB, CACNG2, TIAM1, COLGALT1, FXN, AGTR1, DPYD, PSMB9, EIF3G, PYROXD2, FRMPD2,
PDE7B, VAV2, HLA-DQB1, ASTN1, GALNT14, TRIM9, TNFSF4, ITGA3, TMEM132B, MCC, BARX2, POLI, CDKAL1, GLIS3, TRA, BBS9, RPS10P7, VDR, AKAP6, WDR48, NDST3, LINC01619, RNGTT, SRGAP2, FOXP2,
FGF10, ATP5MC1P6, ELMO1, BLMH, SLC14A2, LRRC4C, ITCH, FAM171A1, ACSS1, HDAC9, CEP112, CCDC68, CDK8, PIK3IP1, LINC02248, HINT3, JAKMIP2, LINC00861, LINC01687, ZEB1-AS1, AGBL1, ADAMTSL3, ATF6, EPM2A, NPFFR2,
ATG5, CHKB, DPP6, DDAH1, ASIC2, LINC00964, TJP1, DPP10, NOL4, FOLR1, CYB5B, FAUP1, PPARA, GABRG3, HLA-F-AS1, HOXD-AS2, DENND3, SLC28A3, LRRN1, DLGAP1, ZNF365, JPH1, ALKBH8, CTSH, SHC4,
DAP3, STIM1, HLA-DRA, FRY, HLA-DRB9, LINC02511, SOCS2, CILP, MOG, SDK1, VAV1, LINC01847, TSBP1, MAP3K7, VAT1L, SFRP1, TOGARAM2, GRM5, LINC00691, NXPH1, DHODH, GPC5, HS6ST3, COL14A1, PRCP,
SPRY4-AS1, CTNNA2, TAC1, TENM2, NKAIN2, IQCM, HLA-DQA2, GRM8, PIK3AP1, SNX29, LINC00687, LINC02336, LINC03041, SLC18A2, CHKB-CPT1B, P2RY11, ANTXR2, TCERG1, RBMS3, TMEM131L, TRH, HLA-DRB1, RBFOX1, FREM2, SUMF1,
OXR1, TMEM108, EPHB1, HLA-DQA1, PDE4B, MAPT-AS1, NT5DC1, DNMT1, LYRM4, ZNF385D, FSTL5, CATSPER4, SERPINB5, ANO3, BTNL2, UBXN2B, DNAH8, DCHS1, CTNND2, LRRC7

Gene set: Narcolepsy
